Organism: Mus musculus
Source: miEAA, GO Annotations indirect mature

microRNAs (17):
- mmu-miR-1192
- mmu-miR-155-5p
- mmu-miR-205-5p
- mmu-miR-20a-5p
- mmu-miR-223-3p
- mmu-miR-329-3p
- mmu-miR-344-3p
- mmu-miR-362-3p
- mmu-miR-466f-3p
- mmu-miR-466m-3p
- mmu-miR-466o-3p
- mmu-miR-466q
- mmu-miR-467f
- mmu-miR-495-3p
- mmu-miR-669c-3p
- mmu-miR-669f-3p
- mmu-miR-709

microRNA set: negative regulation of mesenchymal stem cell differentiation (GO:2000740)
